Gene list: MNX1 human tf ARCHS4 coexpression
Species: Homo sapiens
Database: Enrichr library ARCHS4 TFs Coexp
Set type: genes whose expression correlates most with the named gene across public RNA-seq samples
Resource: http://amp.pharm.mssm.edu/archs4

Genes (299):
POLE, IPO4, HOXD13, LMNB2, TONSL, HOXD10, NACC1, MTA1, PRPF19, PRRC2A, MCM2, SLC4A2, PTBP1, PELP1, PNMA6B, RNF40, HMX1, TTC39A, INCENP, SCML1, CDC25A, SSR4, SF3A2, WDR5, PPP5C,
EIF4G1, DAZAP1, XRCC3, RIN2, ATF4, MIEF1, FOXK2, SPR, ZMYND19, SRM, PTPRN, ICMT, HOXB6, POLRMT, PFKFB2, CEP170B, HOXA11, PARP1, FOXC1, TTLL12, KHSRPP1, RAVER1, RNF126, DDX11, IRAK1,
UBE2M, ABCC8, CAPN15, HADH, COMTD1, CLN6, ZNF768, IRF2BP1, GATC, NKX2-5, MEPCE, TMEM201, INS, PUSL1, HOXA5, DUS1L, NLE1, MDC1, HGH1, WDR62, PES1, AEN, TMUB1, ZNF777, SCRIB,
CMTM4, TPRN, SLC26A6, FXYD2, BRD2, PRDM13, SAMD11, FBXO17, KDM5C, MAP7D2, LARP1, FOXA1, SMC1A, PRELID1, TSPYL1, HOXD11, THOP1, JMJD8, G6PC2, PTPA, DDX54, PKN3, TELO2, EMD, PGAM5,
GAD2, HOXB9, SETD1A, JAG2, CDKN2A, SLC37A4, RPS2, AL589743.1, PKMYT1, URB2, UBE2S, PLCXD3, KCNK16, MRPL4, TRIM11, RP6-24A23.6, CTB-50L17.10, DDX23, SNAPC4, HNRNPAB, INO80E, SLC1A5, TAOK2, EEF2, IRS4,
CHDH, FBRSL1, TOMM40, RANBP1, ZNF512B, CDC42EP1, UBE2O, CCDC86, SHISAL2B, ARFGEF3, TRIB3, STUB1, SPINDOC, HOXC13, ALYREF, CBX6, PCSK1, ATAD3A, HOXC6, LONP1, SHISA8, ESPL1, RNF187, RBM42, SCG5,
CDK16, TMEM132E, FAM222A, FKBP4, TBX1, ENTR1, UBE3C, RPL8, EIF5A, ZNF503, NME3, RRP1, GADD45GIP1, NOC2L, RRAGD, CDT1, SIPA1L3, CSNK1E, ENTREP3, UCN3, GTF3C1, TMEM250, C1QBP, SACK1H, SPEN,
LRP3, MRPS34, REPIN1, HOXC9, HCFC1, BOP1, KMT5C, PRR22, CBX4, LSR, SAPCD2, SF3B3, SLC25A10, TRMT61A, SPATA2L, AHCY, COCH, CEBPG, IAPP, MRPS2, TRIM28, DHX37, NRARP, SENP3, BCOR,
EPN1, ZNF598, VARS1, ATAD3B, FOXM1, NKX2-4, FBXL19, TMED6, ERO1B, INS-IGF2, ANKRD30B, RECQL4, SLC7A1, HASPIN, SCGN, E2F1, EIF3B, PAK4, SESN2, UBE2SP2, HOXC4, PCNX3, DHX30, GEMIN4, TICRR,
HNRNPL, H2AX, YRDC, PWP2, CARM1, SHMT2, RANGAP1, SCAF1, HOOK1, ISL2, RABL6, NKX2-2, GPI, CHTF18, MRPL12, PTGES2, PPAN, CHERP, KLHL17, AXIN1, GCN1, POM121, CTU1, UBE2SP1, AKT1S1,
RP11-401E9.3, RPL7A, MAFA, LINC02693, CAMSAP3, MYBL2, SLC30A8, RCC1, EDA, STRN4, MBD3, RPL5P6, TCOF1, TRMT2A, TPD52, HNRNPUL1, MANEAL, SMARCD2, U2AF2, TLX1, BMP5, KMT2B, FOXRED2, ZNF664, INTS1,
LRRC45, TRAP1, ERICH5, HES4, CLUH, RP11-172F4.2, MYBBP1A, GNAS, KHSRP, KMT5A, SRCAP, CNNM1, ACLY, PDXP, MAZ, PRPF8, ZNF282, NOP14, KLHL15, UBALD1, SNRPA, CABP7, PDX1, RAC3
